Organism: Homo sapiens
Source: miEAA, NPInter mature

microRNAs (6):
- hsa-miR-1297
- hsa-miR-214-3p
- hsa-miR-26a-2-3p
- hsa-miR-26b-3p
- hsa-miR-4291
- hsa-miR-761

microRNA set: DOCK2
